Ferroptosis suppressors, FerrDb: gene and evidence
Organism: Homo sapiens

ENPP2: Overexpression modestly promotes migration and proliferation and significantly inhibits erastin-induced ferroptosis [ENPP2 inhibits Ferroptosis; validated; PMID 29551679] These data suggested the inhibitory effects of ENPP2 on DOX-induced ferroptosis in H9c2 cells [ENPP2 inhibits Fe2+, Fe2+ promotes Ferroptosis, ENPP2 inhibits Lipid ROS, Lipid ROS promotes Ferroptosis, ENPP2 promotes SLC7A11, SLC7A11 inhibits Ferroptosis, ENPP2 promotes GPX4, GPX4 inhibits Ferroptosis, ENPP2 promotes FPN1, FPN1 inhibits iron accumulation, iron accumulation promotes Ferroptosis, ENPP2 inhibits NOX4, NOX4 promotes Ferroptosis; validated; PMID 34296293] ENPP2 alleviates hypoxia/reoxygenation injury and ferroptosis by regulating oxidative stress and mitochondrial function in human cardiac microvascular endothelial cells [ENPP2 inhibits Ferroptosis; validated; PMID 37052764]
VDAC2: Overexpression could partially protect cells from ferroptosis [VDAC2 inhibits Ferroptosis; validated; PMID 29569437]
FH: FH inactivation (FH-/- ) proves synthetic lethal with inducers of ferroptosis. FH-/- sensitizes cells to multiple ferroptosis inducers [FH promotes GPX4, GPX4 inhibits Ferroptosis; validated; PMID 29917289]
CISD2: Overexpression conferred resistance to ferroptosis. Inhibition blocked resistance to ferroptotic cell death [CISD2 inhibits Lipid ROS, Lipid ROS promotes Ferroptosis; validated; PMID 29928961] Knockdown of CISD2 Promotes Ferroptosis in Sorafenib-Resistant Cells [CISD2 inhibits Beclin 1, Beclin 1 promotes Ferroptosis; validated; PMID 34485112] Inhibition of CISD2 promotes ferroptosis through ferritinophagy-mediated ferritin turnover and regulation of p62-Keap1-NRF2 pathway [CISD2 promotes p62, p62 inhibits Keap1, Keap1 inhibits NRF2, NRF2 inhibits Ferroptosis; validated; PMID 36180832] Conversely, knockdown of CISD2 aggravated neurobehavioral deficits, brain edema, and neuronal ferroptosis [CISD2 promotes AKT, AKT promotes mTOR, mTOR inhibits Ferroptosis; validated; PMID 36802066] Inhibition of CISD2 could enhance ferroptosis and ferritinophagy, potentially improving the sensitivity of DLBCL cells to DOX treatment [CISD2 inhibits Ferroptosis; validated; PMID 39605902] These findings suggest that CISD2inhibition has tumor-suppressing effects on DLBCL by promoting ferroptotic cell death via the NRF2/SLC7A11/GPX4 pathway [CISD4 inhibits Ferroptosis; validated; PMID 39521147]
MIR9-1: Overexpression of miR‐9 suppressed GOT1, which subsequently reduced ferroptosis. Suppression of miR‐9 increased the sensitivity of melanoma cells to ferroptosis inducers [MIR9 inhibits GOT1, GOT1 promotes alpha KG, alpha KG promotes Lipid ROS, Lipid ROS promotes Ferroptosis; validated; PMID 30035324]
MIR9-2: Overexpression of miR‐9 suppressed GOT1, which subsequently reduced ferroptosis. Suppression of miR‐9 increased the sensitivity of melanoma cells to ferroptosis inducers [MIR9 inhibits GOT1, GOT1 promotes alpha KG, alpha KG promotes Lipid ROS, Lipid ROS promotes Ferroptosis; validated; PMID 30035324]
MIR9-3: Overexpression of miR‐9 suppressed GOT1, which subsequently reduced ferroptosis. Suppression of miR‐9 increased the sensitivity of melanoma cells to ferroptosis inducers [MIR9 inhibits GOT1, GOT1 promotes alpha KG, alpha KG promotes Lipid ROS, Lipid ROS promotes Ferroptosis; validated; PMID 30035324]
CBS: Inhibition triggers ferroptosis in hepatocellular carcinoma [CBS inhibits Ferroptosis; validated; PMID 30258181] Knockdown in erastin-resistant cells caused ferroptotic cell death, while overexpression conferred ferroptosis resistance [CBS promotes Cystathionine, Cystathionine promotes Cysteine, Cysteine promotes GSH, GSH inhibits Lipid ROS, Lipid ROS promotes Ferroptosis; validated; PMID 31819185] CBS RNAi-induced cell death was also blocked by Fer-1 and Lip-1, indicating that inhibition of CBS in the context of system Xc- blockage caused ferroptosis [CBS promotes GSH, GSH inhibits Ferroptosis, CBS inhibits Lipid ROS, Lipid ROS promotes Ferroptosis; validated; PMID 31819185] CBS Protects BLBC Tumors from Oxidative Stress and Ferroptotic Cell Death [CBS inhibits Ferroptosis; validated; PMID 34737229] CBS has been reported to be involved in ferroptosis as a marker of transsulfuration pathway activity and protects fibrosarcoma and liver cancer cells from ferroptosis [CBS inhibits Ferroptosis; deduced; PMID 35499052]
ISCU: Over expression significantly attenuated DHA induced ferroptosis [ISCU promotes GSH, GSH inhibits Ferroptosis; validated; PMID 30557609]
ACSL3: Required for exogenous monounsaturated fatty acids to protect cells against ferroptosis. Negatively correlates with ferroptosis sensitivity [ACSL3 inhibits Ferroptosis; validated; PMID 30686757] In addition, ACSL3 overexpression abolished sh-METTL3-CAFs-exo-evoked promotion of ferroptosis, evidenced by decreased Fe2+ and ROS levels, and increased GSH levels in LoVo and HCT-116 cells [ACSL3 inhibits Ferroptosis; validated; PMID 39160584] ACSL3 enhances sorafenib resistance by inhibiting ferroptosis in HCC [ACSL3 inhibits Ferroptosis; validated; PMID 39744125]
OTUB1: Inactivation promotes ferroptosis by down-regulating SLC7A11 levels. Overexpression is critical for tumor growth [OTUB1 promotes SLC7A11, SLC7A11 inhibits Ferroptosis; validated; PMID 30709928] OTUB1 knockdown triggers ferroptosis dependent on SLC7A11 expression [OTUB1 promotes SLC7A11, SLC7A11 inhibits Ferroptosis; validated; PMID 34927544] OTUB1 participates in PAH through the stable expression of SLC7A11, and its inactivation mainly promotes ferroptosis and inhibits the proliferation of PASMCs by down-regulating the level of SLC7A11 [OTUB1 promotes SLC7A11, SLC7A11 inhibits Ferroptosis; validated; PMID 35700835] The results show that OTUB1 knockdown in vitro significantly increased C2C12 ferroptosis and inhibited myogenesis [OTUB1 promotes P62, P62 inhibits Ferroptosis; validated; PMID 38977909] Downregulation of OTUB1 expression relieved inhibition of ferroptosis promoting podocyte injury in lupus nephritis [OTUB1 promotes SLC7A11, SLC7A11 inhibits Ferroptosis; validated; PMID 39500879]
CD44: Knockdown sensitizes cells to ferroptosis [CD44 promotes SLC7A11, SLC7A11 inhibits Ferroptosis; validated; PMID 30709928] Moreover, si-CD44 significantly promoted ferroptosis flux and reversed the inhibition of ferroptosis caused by PRMT9 overexpression, as indicated by the changes in proliferation, MDA, ROS, and FTH1 expression [CD44 inhibits Ferroptosis; validated; PMID 37715221] Moreover, flow cytometry and electron micrographs implied that CD44V transcript knockdown led to higher lipid peroxidation and more serious mitochondrial damage, respectively, suggesting that ferroptosis was enhanced by CD44V transcript knockdown [CD44 inhibits Ferroptosis; validated; PMID 39128424]
LINC00336: Overexpression inhibits ferroptosis. Knockdown promotes ferroptosis [(LINC00336/ELAVL1) inhibits Ferroptosis; validated; PMID 30787392]
BRD4: Inhibition induces ferroptosis [BRD4 inhibits Ferritinophagy, Ferritinophagy promotes Lipid ROS, Lipid ROS promotes Ferroptosis; validated; PMID 30988278] Inhibition of BET and the proteasome triggers ferroptosis cell death [BRD4 inhibits Ferroptosis; deduced; PMID 32937365] Genetic inhibition of BRD4, but not BRD2/3, enhanced RSL3-induced ferroptosis (Fig. 1e, Additional file 1: Fig. S3b-h), and BRD4 overexpression resisted ferroptosis in melanoma cells (Additional file 1: Fig. S3i-m), suggesting that BET inhibitors potentiate RSL3-induced ferroptosis by targeting BRD4 [BRD4 promotes (IL-6/STAT3), (IL-6/STAT3) promotes AKR1C2, AKR1C2 inhibits Ferroptosis; validated; PMID 38049916] On the molecular level, the BET protein BRD4 was found to be an essential regulator of ferroptosis suppressor protein 1 expression and thus to protect GCB-DLBCL cells from ferroptosis [BRD4 promotes FSP1, FSP1 inhibits Ferroptosis; validated; PMID 37294920] Here, we found that BRD4 inhibition greatly enhanced erastin-induced ferroptosis in different types of cells, including HEK293T, HeLa, HepG2, RKO, and PC3 cell lines [BRD4 promotes FSP1, FSP1 inhibits Ferroptosis; validated; PMID 38565708] Bromodomain-containing protein 4 knockdown promotes neuronal ferroptosis in a mouse model of subarachnoid hemorrhage [BRD4 inhibits Ferroptosis; validated; PMID 39104173]
PRDX6: A negative regulator of ferroptotic cell death [PRDX6 inhibits Lipid ROS, Lipid ROS promotes Ferroptosis; validated; PMID 31036877] Prdx6 overexpression also eliminated ferroptosis caused by HG, which was reflected in the suppression of iron accumulation and the increase in SLC7A11 and GPX4 expression [PRDX6 inhibits Lipid ROS, Lipid ROS promotes Ferroptosis, PRDX6 promotes GSH, GSH inhibits Ferroptosis, PRDX6 promotes GPX4,GPX4 inhibits Ferroptosis, PRDX6 promotes SLC7A11, SLC7A11 inhibits Ferroptosis; validated; PMID 33894270] Knockdown of PRDX1, PRDX2, PRDX4, PRDX6 or HO-1 in HSCs, to varying extent, elevated cellular ROS levels and induced ferroptosis [PRDX6 inhibits Ferroptosis; validated; PMID 35646542] PRDX6 alleviates lipopolysaccharide-induced inflammation and ferroptosis in periodontitis [PRDX6 promotes NRF2, NRF2 inhibits Ferroptosis; validated; PMID 35723029] PRDX6 overexpression significantly inhibited ferroptosis in PAECs under PH conditions in vitro and in vivo, as indicated by increased cell viability, decreased MDA, ROS and LIP levels, inhibited mitochondrial damage, upregulated GPX4 and FTH1 expression, and downregulated NOX4 expression [PRDX6 inhibits HMGB1, HMGB1 promotes  Ferroptosis; validated; PMID 36566948] Knockdown of Prdx6 in vitro significantly abolished liquiritin-induced inhibition of ferroptosis [Prdx6 inhibits Ferroptosis; validated; PMID 35983876] PRDX6 alleviated heart failure by inhibiting doxorubicin-induced ferroptosis through the JAK2/STAT1 pathway inactivation [PRDX6 inhibits (JAK2/STAT1), (JAK2/STAT1) promotes Ferroptosis; validated; PMID 38530594] Peroxiredoxin 6 suppresses ferroptosis in lung endothelial cells [Prdx6 promotes GPX4, GPX4 inhibits Ferroptosis; validated; PMID 38579937] Loss of PRDX6 decreases the expression of selenoproteins and induces ferroptosis via a reduction in GPX4 [PRDX6 promotes GPX4, GPX4 inhibits Ferroptosis; validated; PMID 38867112] PRDX6 loss resulted in ferroptosis, albeit that PRDX6KO cells could be rescued with lower concentrations of Lip1, compared with LRP8KO cells [PRDX6 promotes GPX4, GPX4 inhibits Ferroptosis; validated; PMID 38895225] PRDX6 deficiency lowers brain GPX4 and raises tumor vulnerability to ferroptosis [PRDX6 promotes GPX4, GPX4 inhibits Ferroptosis; validated; PMID 39547222] Lack of PRDX6 makes SNU475 cells more sensitive to ferroptosis [PRDX6 inhibits Ferroptosis; validated; PMID 39601357]
MIR17: Protects endothelial HUVEC cells from erastin-induced ferroptosis. Overexpression significantly reduced erastin-induced growth inhibition and ROS generation of HUVEC cells [MIR17 inhibits A20, A20 promotes ACSL4, ACSL4 promotes Lipid ROS, A20 inhibits GPX4, GPX4 inhibits Lipid ROS, Lipid ROS promotes Ferroptosis; validated; PMID 31160087]
SESN2: Has cytoprotective effect against ferroptosis. In cells expressing Sesn2, erastin-induced cell death, ROS formation, and glutathione depletion were almost completely inhibited compared to that in control cells [SESN2 inhibits Lipid ROS, Lipid ROS promotes Ferroptosis; validated; PMID 31323261] Sesn2 suppresses septic-induced ferroptosis to improve the immune function of DCs [SESN2 inhibits (ATF4/CHOP/CHAC1), (ATF4/CHOP/CHAC1) promotes Ferroptosis; validated; PMID 34482365] Sestrin2 suppresses ferroptosis to alleviate septic intestinal inflammation and barrier dysfunction [SESN2 promotes (AMPK/Nrf2), (AMPK/Nrf2) inhibits Ferroptosis; validated; PMID 36066109] Sestrin2 attenuates depressive-like behaviors and neuroinflammation in CUMS mice through inhibiting ferroptosis [SESN2 inhibits Ferroptosis; validated; PMID 38109473]
NF2: Genetic inactivation of NF2 rendered cancer cells more sensitive to ferroptosis. Mediates cell density-dependent inhibition of ferroptosis [NF2 inhibits YAP, YAP promotes Ferroptosis; validated; PMID 31341276] Together, these results suggest that loss of NF2 might sensitize meningioma to ferroptosis-induced cytotoxicity [NF2 promotes GPX4, GPX4 inhibits Ferroptosis, NF2 inhibits ACSL4, ACSL4 promotes Ferroptosis; validated; PMID 33984142]
ARNTL: Degration of the protein is critical for ferroptosis. Blocking ARNTL degradation diminished ferroptotic tumor cell death [ARNTL inhibits EGLN2, EGLN2 inhibits HIF1A, HIF1A  inhibits Lipid ROS, Lipid ROS promotes Ferroptosis; validated; PMID 31355331]
HIF1A: Destabilizing HIF1A facilitated ferroptotic tumor cell death [HIF1A  inhibits Lipid ROS, Lipid ROS promotes Ferroptosis; validated; PMID 31355331] Knock-down of HIF-1α increases free iron level, promotes mitochondrial iron accumulation and induces ferroptosis under hypoxia [HIF1A inhibits iron accumulation, iron accumulation promotes Ferroptosis, HIF1A inhibits Lpid ROS, Lipid ROS promotes Ferroptosis, HIF1A inhibits PTGS2, PTGS2 promotes Ferroptosis, HIF1A inhibits MDA, MDA promotes Ferroptosis, HIF1A promotes GSH, GSH inhibits Ferroptosis; validated; PMID 33895289] Hypoxia-induced HIF-1α/lncRNA-PMAN inhibits ferroptosis by promoting the cytoplasmic translocation of ELAVL1 in peritoneal dissemination from gastric cancer [HIF1A promotes lncRNA-PMAN, lncRNA-PMAN promotes SLC7A11, SLC7A11 inhibits Ferroptosis; validated; PMID 35447413] In support of the role of hypoxia in ferroptosis resistance, silencing HIF-1α sensitizes mouse solid tumors to ferroptosis inducers [HIF1A promotes SLC1A1, SLC1A1 inhibits Ferroptosis; validated; PMID 37542723] HIF‑1α inhibits ferroptosis and promotes malignant progression in non‑small cell lung cancer by activating the Hippo‑YAP signalling pathway [HIF1A promotes (Hippo/YAP), (Hippo/YAP) inhibits Ferroptosis; validated; PMID 36817050] HIF-1α alleviated ferroptosis in NPCs [HIF1A promotes YTHDF1, YTHDF1 promotes SLC7A11, SLC7A11 inhibits Ferroptosis; validated; PMID 38783692]
JUN: O-GlcNAcylated c-Jun represents an obstructive factor to ferroptosis [JUN promotes GSH, GSH inhibits Ferroptosis, JUN promotes PSAT1, PSAT1 inhibits Ferroptosis, JUN promotes CBS, CBS inhibits Ferroptosis; deduced; PMID 31394193] Besides, we proved in vivo that c-Jun could inhibit ferroptosis and promote the recovery of facial nerve function [JUN inhibits Ferroptosis; validated; PMID 35191156]
CA9: Inhibition induces ferroptosis [CA9 inhibits Ferroptosis; validated; PMID 31442913] CA9 knockdown enhanced ionizing radiation-induced ferroptosis and radiosensitivity of hypoxic glioma cells [CA9 inhibits Ferroptosis; validated; PMID 37463506]
TMBIM4: Protects against ferroptosis in HCC cells. Inhibition increased ferroptotic cel death [S1R inhibits Ferroptosis; validated; PMID 31507082]
PLIN2: An indispensable gene and protein in the suppression of ferroptosis caused by abnormal lipometabolism in gastric carcinoma [PLIN2 inhibits Ferroptosis; screened; PMID 31520166] RGS2 and PLIN2 enhance resistance to ferroptosis [PLIN2 inhibits Ferroptosis; validated; PMID 39216628]
MIR212: Overexpression of miR-212-5p attenuated ferroptosis while downregulation of miR-212-5p promoted ferroptotic cell death [(miR-212-5p/Ptgs2) inhibits Ferroptosis; validated; PMID 31533781]
